Bilirubin glucuronide
Homo sapiens, Harmonizome dataset HMDB Metabolites of Enzymes

Link: http://www.hmdb.ca/metabolites/HMDB10332
Set type: metabolite
Association: protein-metabolite associations by manual literature curation
Measurement: association by literature curation

Genes (18):
UGT1A4 UGT1A8 UGT1A9 UGT1A7 UGT1A3 UGT2B28 UGT2B4 UGT1A1 UGT2A1 UGT2B11 UGT1A10 UGT1A5 UGT2B17 UGT1A6 UGT2A3 UGT2B7 GUSB UGT2B15
